Disease: autosomal dominant auditory neuropathy 1
Species: Homo sapiens
Database: Rat Genome Database disease ontology annotations
Description: An autosomal dominant nonsyndromic deafness characterized by preservation of outer hair cell function and abnormal or absent auditory brainstem responses that has material basis in heterozygous mutation in the DIAPH3 gene on chromosome 13q.
Identifier: DOID:0060690
Synonyms: auditory neuropathy, nonsyndromic dominant; AUNA1; DIAPH3-RELATED CONDITION; NSDAN
Parent terms: is a autosomal dominant nonsyndromic deafness; is a Auditory Neuropathy
Evidence codes: EXP inferred from experiment; IAGP association of genotype and phenotype; ISS sequence or structural similarity

Genes annotated directly (1):
- DIAPH3 (diaphanous related formin 3): EXP from CTD; IAGP from ClinVar; IAGP from OMIM; 7 more
